5'-deoxyribose-5-phosphate lyase activity
Drosophila melanogaster, Gene Ontology annotations

Catalysis of the reaction: a 5'-end 2'-deoxyribose-2'-deoxyribonucleotide-DNA = (2E,4S)-4-hydroxypenten-2-al-5-phosphate + a 5'-end 5'-phospho-2'-deoxyribonucleoside-DNA + H+.

Identifier: GO:0051575
Synonyms: 5'-deoxyribose phosphate activity
Parent terms: is a carbon-oxygen lyase activity; is a catalytic activity, acting on DNA
Aspect: molecular function
Evidence codes: ISS sequence or structural similarity

Genes annotated directly (2):
- PolQ (DNA polymerase theta): enables, ISS
- Irbp (Inverted repeat-binding protein): enables, ISS
